Relations of Homo sapiens TTYH1 in MSigDB transcription factor motif sets, through Pathway Commons

TTYH1 has its expression controlled by ATP12A; EBF2; NR1H4; NR2F2; PITX2; POU3F1; PPARA; RORA; TCF3.